Curated Gene Ontology annotations of one organism
Evidence codes: ISS sequence or structural similarity

mitochondrial inner membrane (cellular component, GO:0005743)
- MT-ND4L (NADH-ubiquinone oxidoreductase chain 4L): located in, ISS

respiratory chain complex I (cellular component, GO:0045271)
- MT-ND4L: part of, ISS

NADH dehydrogenase (ubiquinone) activity (molecular function, GO:0008137)
- MT-ND4L: enables, ISS

Organism: Rusa unicolor swinhoei
